Relations of Homo sapiens UFL1 in curated interaction databases, through Pathway Commons (part 1 of 2)

UFL1 interacts with ABCD3 (BioGRID) [PMID 32807901]; ABCE1 (BioGRID) [PMID 25659154]; ABCF1 (BioGRID) [PMID 32807901]; ABCF2 (BioGRID) [PMID 32807901]; ACADM (BioGRID) [PMID 32807901]; ACAP2 (BioGRID) [PMID 32807901]; ACAT1 (BioGRID) [PMID 32807901]; ACIN1 (BioGRID) [PMID 32807901]; ACLY (BioGRID) [PMID 32807901]; ACP1 (BioGRID) [PMID 32807901]; ACSL3 (BioGRID) [PMID 32807901]; ACTB (BioGRID) [PMID 32807901]; ACTBL2 (BioGRID) [PMID 32807901]; ACTC1 (BioGRID) [PMID 32807901]; ACTG1 (BioGRID) [PMID 32807901]; ACTR1A (BioGRID) [PMID 32807901]; ADAR (BioGRID) [PMID 32807901]; ADAT2 (BioGRID) [PMID 32807901]; AFG2A (BioGRID) [PMID 32807901]; AFG3L2 (BioGRID) [PMID 32807901]; AGK (BioGRID) [PMID 32807901]; AGO2 (BioGRID) [PMID 32807901]; AHCY (BioGRID) [PMID 32545848]; AHSA1 (BioGRID) [PMID 26693507, 32807901]; AIFM1 (BioGRID) [PMID 32807901].
UFL1 interacts with AIMP2 (BioGRID) [PMID 32807901]; AKAP17A (BioGRID) [PMID 32545848]; ALB (BioGRID) [PMID 32807901]; ALDH18A1 (BioGRID) [PMID 32807901]; ALDH3A2 (BioGRID) [PMID 32807901]; ALDOA (BioGRID) [PMID 32807901]; ALYREF (BioGRID) [PMID 32807901]; ANKEF1 (BioGRID) [PMID 32807901]; ANKFY1 (BioGRID) [PMID 32807901]; ANKRD28 (BioGRID) [PMID 32807901]; ANKS6 (BioGRID) [PMID 32807901]; AP2A1 (BioGRID) [PMID 32807901]; AP2B1 (BioGRID) [PMID 32807901]; AP2M1 (BioGRID) [PMID 32807901]; AP3D1 (BioGRID) [PMID 32807901]; APLNR (IntAct/BioGRID) [PMID 28514442, 33961781]; APOO (BioGRID) [PMID 32877691]; ARF3 (BioGRID) [PMID 32807901]; ARF4 (BioGRID) [PMID 32807901]; ARHGAP24 (BioGRID) [PMID 36168627]; ARHGEF2 (BioGRID) [PMID 32807901]; ARL1 (BioGRID) [PMID 32807901]; ARPC2 (BioGRID) [PMID 32807901]; ASNS (BioGRID) [PMID 32807901]; ASPH (BioGRID) [PMID 32807901].
UFL1 interacts with ATAD3A (BioGRID) [PMID 32807901]; ATAD3B (BioGRID) [PMID 32807901]; ATF1 (BioGRID) [PMID 25192599]; ATG101 (BioGRID) [PMID 32807901]; ATP1A1 (BioGRID) [PMID 32807901]; ATP2A1 (BioGRID) [PMID 34079125]; ATP2A2 (BioGRID) [PMID 32807901]; ATP4A (BioGRID) [PMID 32545848]; ATP5F1A (BioGRID) [PMID 32807901]; ATP5F1B (BioGRID) [PMID 32807901]; ATP5F1C (BioGRID) [PMID 32807901]; ATP5MF (BioGRID) [PMID 32807901]; ATP5MK (BioGRID) [PMID 32807901]; ATP5PO (BioGRID) [PMID 32807901]; B3GALT6 (BioGRID) [PMID 32807901]; BAG2 (BioGRID) [PMID 32807901]; BANF1 (BioGRID) [PMID 32807901]; BCAP31 (BioGRID) [PMID 34079125]; BCAS2 (BioGRID) [PMID 32807901]; BCLAF1 (BioGRID) [PMID 32807901]; BIRC3 (BioGRID) [PMID 30948266]; BMS1 (BioGRID) [PMID 32807901]; BOLA2 (BioGRID) [PMID 32807901]; BOLA2B (BioGRID) [PMID 32807901]; BOP1 (BioGRID) [PMID 32807901].
UFL1 interacts with BRD4 (BioGRID) [PMID 32416067]; BRIX1 (BioGRID) [PMID 32807901]; BSG (IntAct/BioGRID) [PMID 26186194, 28514442, 32807901, 33961781]; BUB3 (BioGRID) [PMID 32807901]; BYSL (BioGRID) [PMID 32807901]; C11orf98 (BioGRID) [PMID 32807901]; C1QB (BioGRID) [PMID 32807901]; C1QBP (BioGRID) [PMID 32807901]; C1orf35 (BioGRID) [PMID 32807901]; C3orf18 (BioGRID) [PMID 33961781]; C4A (BioGRID) [PMID 32807901]; C8orf33 (BioGRID) [PMID 32807901]; CACYBP (BioGRID) [PMID 32807901]; CAD (BioGRID) [PMID 32807901]; CAMSAP3 (BioGRID) [PMID 32807901]; CAND1 (BioGRID) [PMID 32807901]; CANX (IntAct/BioGRID) [PMID 29568061, 32807901]; CAPRIN1 (BioGRID) [PMID 32807901]; CAPZA1 (BioGRID) [PMID 32807901]; CAPZB (BioGRID) [PMID 32807901]; CASP4 (IntAct/BioGRID) [PMID 17353931]; CBR1 (BioGRID) [PMID 32807901]; CBS (BioGRID) [PMID 32807901]; CBX3 (BioGRID) [PMID 32807901]; CCDC47 (BioGRID) [PMID 32807901, 35271311].
UFL1 interacts with CCDC8 (BioGRID) [PMID 24711643]; CCNT2 (BioGRID) [PMID 32807901]; CCR1 (BioGRID) [PMID 33961781]; CCT2 (BioGRID) [PMID 32807901]; CCT3 (BioGRID) [PMID 32807901]; CCT4 (BioGRID) [PMID 32807901]; CCT5 (BioGRID) [PMID 32807901]; CCT6A (BioGRID) [PMID 32807901]; CCT7 (BioGRID) [PMID 32807901]; CCT8 (BioGRID) [PMID 32807901]; CD80 (BioGRID) [PMID 33961781]; CDC42 (BioGRID) [PMID 31871319]; CDC5L (BioGRID) [PMID 32807901]; CDC73 (BioGRID) [PMID 32807901]; CDK1 (BioGRID) [PMID 32807901]; CDK11A (BioGRID) [PMID 32807901]; CDK4 (BioGRID) [PMID 32807901]; CDK5RAP3 (IntAct/BioGRID) [PMID 17353931, 20164180, 28514442, 32296183, 32807901, 33961781 and 1 more]; CEP170 (BioGRID) [PMID 32807901]; CEP78 (BioGRID) [PMID 32807901]; CFAP20 (BioGRID) [PMID 32807901]; CFAP57 (BioGRID) [PMID 32807901]; CFL1 (BioGRID) [PMID 32807901]; CFTR (IntAct) [PMID 36012204]; CGAS (BioGRID) [PMID 30471916].
UFL1 interacts with CHCHD3 (BioGRID) [PMID 32807901]; CHERP (BioGRID) [PMID 32807901]; CHRNA7 (BioGRID) [PMID 33961781]; CIRBP (BioGRID) [PMID 32807901]; CKAP4 (BioGRID) [PMID 32807901, 34079125]; CKB (BioGRID) [PMID 32807901]; CKMT1A (BioGRID) [PMID 32807901]; CKMT1B (BioGRID) [PMID 32807901]; CLEC16A (BioGRID) [PMID 36538041]; CLEC4E (BioGRID) [PMID 34709727]; CLNS1A (BioGRID) [PMID 32807901]; CLTC (BioGRID) [PMID 32807901]; CMAS (BioGRID) [PMID 32807901]; CMSS1 (BioGRID) [PMID 32807901]; CNP (BioGRID) [PMID 32807901]; COMTD1 (BioGRID) [PMID 33961781]; COPA (BioGRID) [PMID 32807901]; COPB1 (BioGRID) [PMID 32807901]; COPB2 (BioGRID) [PMID 32807901]; COPS3 (BioGRID) [PMID 32807901]; CORO1C (BioGRID) [PMID 32807901]; CPSF1 (BioGRID) [PMID 32807901]; CPSF2 (BioGRID) [PMID 32807901]; CPSF3 (BioGRID) [PMID 32807901]; CPSF6 (BioGRID) [PMID 32807901].
UFL1 interacts with CPSF7 (BioGRID) [PMID 32807901]; CSDE1 (BioGRID) [PMID 32807901]; CSE1L (BioGRID) [PMID 32807901]; CSNK2A3 (BioGRID) [PMID 32807901]; CSPG5 (BioGRID) [PMID 33961781]; CSRP2 (BioGRID) [PMID 32807901]; CSTB (BioGRID) [PMID 32807901]; CTPS1 (BioGRID) [PMID 32807901]; CWF19L1 (BioGRID) [PMID 32807901]; CXCR6 (BioGRID) [PMID 32807901]; CYC1 (BioGRID) [PMID 32807901]; DAP3 (BioGRID) [PMID 32807901]; DARS1 (BioGRID) [PMID 32807901]; DARS2 (BioGRID) [PMID 32807901]; DCD (BioGRID) [PMID 32807901]; DCTN1 (BioGRID) [PMID 32807901]; DDB1 (BioGRID) [PMID 32807901]; DDOST (BioGRID) [PMID 32807901, 35271311]; DDRGK1 (IntAct/BioGRID) [PMID 26186194, 28514442, 32160526, 32545848, 32807901, 33961781 and 1 more]; DDX1 (BioGRID) [PMID 32807901]; DDX17 (BioGRID) [PMID 32807901]; DDX18 (BioGRID) [PMID 32807901]; DDX20 (BioGRID) [PMID 32807901]; DDX21 (BioGRID) [PMID 32807901]; DDX23 (BioGRID) [PMID 32807901].
UFL1 interacts with DDX24 (BioGRID) [PMID 32807901]; DDX39A (BioGRID) [PMID 32807901]; DDX3X (BioGRID) [PMID 32807901]; DDX41 (BioGRID) [PMID 32807901]; DDX46 (BioGRID) [PMID 32807901]; DDX49 (BioGRID) [PMID 32807901]; DDX5 (BioGRID) [PMID 32807901]; DDX50 (BioGRID) [PMID 32807901]; DDX54 (BioGRID) [PMID 32807901]; DDX55 (BioGRID) [PMID 32807901]; DDX56 (BioGRID) [PMID 32807901]; DDX6 (BioGRID) [PMID 32807901]; DEK (BioGRID) [PMID 32807901]; DERL1 (BioGRID) [PMID 34079125]; DHX15 (BioGRID) [PMID 32807901]; DHX30 (BioGRID) [PMID 32807901]; DHX36 (BioGRID) [PMID 32807901]; DHX40 (BioGRID) [PMID 32807901]; DHX57 (BioGRID) [PMID 32807901]; DHX9 (BioGRID) [PMID 32807901]; DIMT1 (BioGRID) [PMID 32807901]; DLD (BioGRID) [PMID 32807901]; DNAJA1 (BioGRID) [PMID 32807901]; DNAJA2 (BioGRID) [PMID 32807901]; DNAJA3 (BioGRID) [PMID 32807901].
UFL1 interacts with DNAJB3 (BioGRID) [PMID 32807901]; DNAJC1 (BioGRID) [PMID 33957083]; DNAJC11 (BioGRID) [PMID 32807901]; DNAJC2 (BioGRID) [PMID 32807901]; DNAJC7 (BioGRID) [PMID 32807901]; DOCK7 (BioGRID) [PMID 32807901]; DPM1 (BioGRID) [PMID 32807901]; DRG1 (BioGRID) [PMID 32807901]; DYNLL1 (BioGRID) [PMID 32807901]; ECPAS (BioGRID) [PMID 32807901]; EEF1B2 (BioGRID) [PMID 32807901]; EEF1E1 (BioGRID) [PMID 32807901]; EEF1G (BioGRID) [PMID 32807901]; EEF2 (BioGRID) [PMID 32807901]; EFNA4 (BioGRID) [PMID 33961781]; EFTUD2 (BioGRID) [PMID 28515276, 32807901]; EGFR (BioGRID) [PMID 24797263]; EIF2AK2 (BioGRID) [PMID 32807901]; EIF2S1 (BioGRID) [PMID 32807901]; EIF2S2 (BioGRID) [PMID 32807901]; EIF2S3 (BioGRID) [PMID 32807901]; EIF3A (BioGRID) [PMID 32807901]; EIF3B (BioGRID) [PMID 32807901]; EIF3CL (BioGRID) [PMID 32807901]; EIF3D (BioGRID) [PMID 32807901].
UFL1 interacts with EIF3E (BioGRID) [PMID 32807901]; EIF3F (BioGRID) [PMID 32807901]; EIF3G (BioGRID) [PMID 32807901]; EIF3I (BioGRID) [PMID 32807901]; EIF3K (BioGRID) [PMID 32807901]; EIF4A1 (BioGRID) [PMID 32807901]; EIF4A3 (BioGRID) [PMID 32807901]; EIF4B (BioGRID) [PMID 32807901]; EIF4G1 (BioGRID) [PMID 32807901]; EIF5A (BioGRID) [PMID 32807901]; EIF5B (BioGRID) [PMID 32807901]; EIF6 (BioGRID) [PMID 32807901]; ELAVL1 (BioGRID) [PMID 32807901]; ELAVL2 (BioGRID) [PMID 32807901]; ELOVL5 (BioGRID) [PMID 34079125]; EMD (BioGRID) [PMID 32807901, 34079125]; ENO1 (BioGRID) [PMID 32807901]; ENY2 (BioGRID) [PMID 32545848]; EP300 (BioGRID) [PMID 33742100]; EPB41 (BioGRID) [PMID 32807901]; EPB41L4B (BioGRID) [PMID 32807901]; EPRS1 (BioGRID) [PMID 32807901]; ERH (BioGRID) [PMID 32807901]; ERLIN2 (BioGRID) [PMID 32807901]; ESR1 (IntAct/BioGRID) [PMID 31527615].
UFL1 interacts with ESR2 (BioGRID) [PMID 29509190]; EWSR1 (BioGRID) [PMID 32807901]; EXOSC10 (BioGRID) [PMID 32807901]; EXOSC2 (BioGRID) [PMID 32807901]; EXOSC3 (BioGRID) [PMID 32807901]; EXOSC4 (BioGRID) [PMID 32807901]; EXOSC5 (BioGRID) [PMID 32807901]; EXOSC8 (BioGRID) [PMID 32807901]; EXOSC9 (BioGRID) [PMID 32807901]; FAF2 (BioGRID) [PMID 32807901]; FAM98A (BioGRID) [PMID 32807901]; FAM98B (BioGRID) [PMID 32807901]; FARSA (BioGRID) [PMID 32807901]; FAS (BioGRID) [PMID 34917906]; FASN (BioGRID) [PMID 32807901]; FBL (BioGRID) [PMID 32807901]; FBXW7 (BioGRID) [PMID 33658012]; FGB (BioGRID) [PMID 32545848]; FIP1L1 (BioGRID) [PMID 32807901]; FKBP8 (BioGRID) [PMID 32807901, 32877691]; FLG2 (BioGRID) [PMID 32807901]; FLNA (BioGRID) [PMID 32807901]; FMR1 (IntAct/BioGRID) [PMID 31413325, 32807901]; FOXB1 (IntAct/BioGRID) [PMID 25609649]; FOXL1 (IntAct/BioGRID) [PMID 25609649].
UFL1 interacts with FOXRED1 (BioGRID) [PMID 32807901]; FOXS1 (IntAct/BioGRID) [PMID 25609649]; FPR1 (BioGRID) [PMID 33961781]; FRYL (BioGRID) [PMID 32807901]; FTSJ3 (BioGRID) [PMID 32807901]; FUS (BioGRID) [PMID 25192599]; FXR1 (BioGRID) [PMID 32807901]; FXR2 (BioGRID) [PMID 32807901]; G3BP1 (BioGRID) [PMID 32807901]; G3BP2 (BioGRID) [PMID 32807901]; GANAB (BioGRID) [PMID 32807901]; GAPDH (BioGRID) [PMID 32807901]; GAR1 (BioGRID) [PMID 32807901]; GARS1 (BioGRID) [PMID 32807901]; GART (BioGRID) [PMID 32807901]; GCC2 (BioGRID) [PMID 32807901]; GCFC2 (BioGRID) [PMID 32807901]; GDI2 (BioGRID) [PMID 32807901]; GEMIN4 (BioGRID) [PMID 32807901]; GGH (BioGRID) [PMID 33961781]; GJA1 (BioGRID) [PMID 34079125]; GJD3 (BioGRID) [PMID 34079125]; GLG1 (BioGRID) [PMID 32807901]; GLO1 (BioGRID) [PMID 32807901]; GLYR1 (BioGRID) [PMID 32807901].
UFL1 interacts with GMPS (BioGRID) [PMID 32807901]; GNAS (BioGRID) [PMID 32807901]; GNL2 (BioGRID) [PMID 32807901]; GNL3 (BioGRID) [PMID 32807901]; GOLGA3 (BioGRID) [PMID 32807901]; GPATCH11 (BioGRID) [PMID 32807901]; GPR17 (BioGRID) [PMID 33961781]; GPR182 (BioGRID) [PMID 33961781]; GPR45 (BioGRID) [PMID 33961781]; GRSF1 (BioGRID) [PMID 32807901]; GRWD1 (BioGRID) [PMID 32807901]; GSPT2 (BioGRID) [PMID 32807901]; GSR (BioGRID) [PMID 32807901]; GSTK1 (IntAct) [PMID 17353931]; GSTM3 (BioGRID) [PMID 32807901]; GSTP1 (BioGRID) [PMID 32807901]; GTF2I (BioGRID) [PMID 32807901]; GTF3C1 (BioGRID) [PMID 32807901]; GTF3C3 (BioGRID) [PMID 32807901]; GTF3C4 (BioGRID) [PMID 32807901]; GTF3C5 (BioGRID) [PMID 32807901]; GTPBP1 (BioGRID) [PMID 32807901]; GTPBP10 (BioGRID) [PMID 32807901]; GTPBP4 (BioGRID) [PMID 32807901]; GYPA (BioGRID) [PMID 33961781].
UFL1 interacts with H1-0 (BioGRID) [PMID 32807901]; H1-10 (BioGRID) [PMID 32807901]; H1-4 (BioGRID) [PMID 32807901]; H2AC11 (BioGRID) [PMID 32807901]; H2AC13 (BioGRID) [PMID 32807901]; H2AC15 (BioGRID) [PMID 32807901]; H2AC16 (BioGRID) [PMID 32807901]; H2AC17 (BioGRID) [PMID 32807901]; H2AC4 (BioGRID) [PMID 32545848]; H2AC8 (BioGRID) [PMID 32545848]; H2BC18 (BioGRID) [PMID 32807901]; H2BC21 (IntAct/BioGRID) [PMID 30021884]; H2BC26 (BioGRID) [PMID 32807901]; H2BC5 (IntAct/BioGRID) [PMID 30021884]; H3-3A (BioGRID) [PMID 32807901]; H3-3B (BioGRID) [PMID 32807901]; H3C13 (BioGRID) [PMID 32807901]; H3C14 (BioGRID) [PMID 32807901]; H3C15 (BioGRID) [PMID 32807901]; H4C1 (BioGRID) [PMID 32807901]; H4C11 (BioGRID) [PMID 32807901]; H4C12 (BioGRID) [PMID 32807901]; H4C13 (BioGRID) [PMID 32807901]; H4C14 (BioGRID) [PMID 32807901]; H4C15 (BioGRID) [PMID 32807901].
UFL1 interacts with H4C16 (BioGRID) [PMID 32807901]; H4C2 (BioGRID) [PMID 32807901]; H4C3 (BioGRID) [PMID 32807901]; H4C4 (BioGRID) [PMID 32807901]; H4C5 (BioGRID) [PMID 32807901]; H4C6 (BioGRID) [PMID 32807901]; H4C8 (BioGRID) [PMID 32807901]; H4C9 (BioGRID) [PMID 32807901]; HACD3 (BioGRID) [PMID 32807901]; HADHB (BioGRID) [PMID 32807901]; HAX1 (BioGRID) [PMID 32807901]; HDAC2 (BioGRID) [PMID 32807901]; HEPHL1 (BioGRID) [PMID 32807901]; HERC5 (BioGRID) [PMID 32807901]; HIC2 (BioGRID) [PMID 32807901]; HIGD1A (BioGRID) [PMID 32807901]; HINFP (BioGRID) [PMID 32545848]; HMGB1 (BioGRID) [PMID 32807901]; HNRNPA0 (BioGRID) [PMID 32807901]; HNRNPA1 (BioGRID) [PMID 32807901]; HNRNPA2B1 (BioGRID) [PMID 32807901]; HNRNPA3 (BioGRID) [PMID 32807901]; HNRNPAB (BioGRID) [PMID 32807901]; HNRNPC (BioGRID) [PMID 32807901]; HNRNPD (BioGRID) [PMID 32807901].
UFL1 interacts with HNRNPDL (BioGRID) [PMID 32807901]; HNRNPF (BioGRID) [PMID 32807901]; HNRNPH1 (BioGRID) [PMID 32807901]; HNRNPH2 (BioGRID) [PMID 32807901]; HNRNPH3 (BioGRID) [PMID 32807901]; HNRNPK (BioGRID) [PMID 32807901]; HNRNPL (BioGRID) [PMID 32807901]; HNRNPLL (BioGRID) [PMID 32807901]; HNRNPM (BioGRID) [PMID 32807901]; HNRNPR (BioGRID) [PMID 32807901]; HNRNPU (BioGRID) [PMID 32807901]; HNRNPUL1 (BioGRID) [PMID 32807901]; HOXA3 (BioGRID) [PMID 32807901]; HP1BP3 (BioGRID) [PMID 32807901]; HSCB (IntAct/BioGRID) [PMID 28380382]; HSD17B10 (BioGRID) [PMID 32807901]; HSD17B11 (BioGRID) [PMID 34079125]; HSD17B12 (BioGRID) [PMID 32807901]; HSDL2 (BioGRID) [PMID 32807901]; HSP90AA1 (BioGRID) [PMID 32807901]; HSP90AB1 (BioGRID) [PMID 32807901]; HSP90B1 (BioGRID) [PMID 32807901]; HSPA1A (BioGRID) [PMID 32807901]; HSPA1B (BioGRID) [PMID 32807901]; HSPA5 (BioGRID) [PMID 32807901].
UFL1 interacts with HSPA7 (BioGRID) [PMID 32807901]; HSPA8 (BioGRID) [PMID 32807901]; HSPA9 (BioGRID) [PMID 32807901]; HSPD1 (BioGRID) [PMID 32807901]; HSPH1 (BioGRID) [PMID 32807901]; IARS1 (BioGRID) [PMID 32807901]; IARS2 (BioGRID) [PMID 32807901]; IDH2 (BioGRID) [PMID 32807901]; IGF2BP1 (BioGRID) [PMID 32807901]; IGF2BP2 (BioGRID) [PMID 32807901]; IGF2BP3 (BioGRID) [PMID 32807901]; IGHV3-64D (BioGRID) [PMID 32807901]; IGKV4-1 (BioGRID) [PMID 32807901]; IK (BioGRID) [PMID 32807901]; ILF2 (BioGRID) [PMID 32807901]; ILF3 (BioGRID) [PMID 32807901]; ILKAP (BioGRID) [PMID 32807901]; IMMT (BioGRID) [PMID 32807901]; IMP4 (BioGRID) [PMID 32807901]; IMPDH2 (BioGRID) [PMID 32807901]; IPO4 (BioGRID) [PMID 32807901]; IRAK1BP1 (BioGRID) [PMID 32545848]; IRF3 (BioGRID) [PMID 32545848]; IRS4 (BioGRID) [PMID 32807901]; IVNS1ABP (BioGRID) [PMID 32807901].
UFL1 interacts with JAK1 (BioGRID) [PMID 32807901]; JUN (IntAct) [PMID 25609649]; KARS1 (BioGRID) [PMID 32807901]; KCTD17 (BioGRID) [PMID 32807901]; KCTD2 (BioGRID) [PMID 32807901]; KCTD5 (BioGRID) [PMID 32807901]; KDM5B (BioGRID) [PMID 32807901]; KHDRBS1 (BioGRID) [PMID 32807901]; KHSRP (BioGRID) [PMID 32807901]; KIF11 (BioGRID) [PMID 32807901]; KIF13B (BioGRID) [PMID 32807901]; KLK15 (BioGRID) [PMID 33961781]; KPNA1 (BioGRID) [PMID 32807901]; KPNA2 (BioGRID) [PMID 32807901]; KPNB1 (BioGRID) [PMID 32807901]; KRR1 (BioGRID) [PMID 32807901]; KRT1 (BioGRID) [PMID 32807901]; KRT10 (BioGRID) [PMID 32807901]; KRT14 (BioGRID) [PMID 32807901]; KRT2 (BioGRID) [PMID 32807901]; KRT6B (BioGRID) [PMID 32807901]; KRT9 (BioGRID) [PMID 32807901]; LAP3 (BioGRID) [PMID 32807901]; LARP1 (BioGRID) [PMID 32807901]; LAS1L (BioGRID) [PMID 32807901].
UFL1 interacts with LBR (BioGRID) [PMID 32807901]; LDHA (BioGRID) [PMID 32807901]; LDHB (BioGRID) [PMID 32807901]; LIMA1 (BioGRID) [PMID 32807901]; LMAN1 (BioGRID) [PMID 34079125]; LMBR1L (BioGRID) [PMID 31073040]; LMNB1 (BioGRID) [PMID 34079125]; LNPK (BioGRID) [PMID 34079125]; LRPPRC (BioGRID) [PMID 32807901]; LRRC47 (BioGRID) [PMID 32807901]; LRRC59 (BioGRID) [PMID 32807901, 34079125]; LRRK2 (IntAct) [PMID 31046837]; LSM14A (BioGRID) [PMID 32807901]; LSM3 (BioGRID) [PMID 32807901]; LTV1 (BioGRID) [PMID 32807901]; LUC7L2 (BioGRID) [PMID 32807901]; LUC7L3 (BioGRID) [PMID 32807901]; LYAR (BioGRID) [PMID 32807901]; MAGEB2 (BioGRID) [PMID 32807901]; MAGED2 (BioGRID) [PMID 32807901]; MAGOHB (BioGRID) [PMID 32807901]; MAIP1 (BioGRID) [PMID 32807901]; MAP1B (BioGRID) [PMID 32807901]; MAP3K7 (BioGRID) [PMID 32807901]; MAP4K4 (BioGRID) [PMID 32807901].
UFL1 interacts with MARK2 (BioGRID) [PMID 32807901]; MAT2A (BioGRID) [PMID 32807901]; MATR3 (BioGRID) [PMID 32807901]; MAZ (BioGRID) [PMID 32807901]; MBNL1 (BioGRID) [PMID 33961781]; MCM3 (BioGRID) [PMID 32807901]; MCM4 (BioGRID) [PMID 32807901]; MCM5 (BioGRID) [PMID 32807901]; MCM7 (BioGRID) [PMID 32807901]; MDH2 (BioGRID) [PMID 32807901]; MEPCE (BioGRID) [PMID 32807901]; METTL14 (BioGRID) [PMID 36597993]; MFAP1 (BioGRID) [PMID 32807901]; MGST3 (BioGRID) [PMID 32807901]; MICOS13 (BioGRID) [PMID 32807901]; MIF (BioGRID) [PMID 32807901]; MKRN2 (BioGRID) [PMID 32807901]; MLNR (BioGRID) [PMID 33961781]; MOB2 (BioGRID) [PMID 32807901]; MOB3C (BioGRID) [PMID 37536630]; MOV10 (BioGRID) [PMID 32807901]; MPHOSPH6 (BioGRID) [PMID 32807901]; MRE11 (BioGRID) [PMID 32807901]; MRM3 (BioGRID) [PMID 32807901]; MRPL10 (BioGRID) [PMID 32807901].
UFL1 interacts with MRPL11 (BioGRID) [PMID 32807901]; MRPL12 (BioGRID) [PMID 32807901]; MRPL41 (BioGRID) [PMID 32807901]; MRPS12 (BioGRID) [PMID 32807901]; MRPS16 (BioGRID) [PMID 32807901]; MRPS17 (BioGRID) [PMID 32807901]; MRPS2 (BioGRID) [PMID 32807901]; MRPS22 (BioGRID) [PMID 32807901]; MRPS23 (BioGRID) [PMID 32807901]; MRPS24 (BioGRID) [PMID 32807901]; MRPS25 (BioGRID) [PMID 32807901]; MRPS26 (BioGRID) [PMID 32807901]; MRPS27 (BioGRID) [PMID 32807901]; MRPS28 (BioGRID) [PMID 32807901]; MRPS34 (BioGRID) [PMID 32807901]; MRPS5 (BioGRID) [PMID 32807901]; MRPS7 (BioGRID) [PMID 32807901]; MRPS9 (BioGRID) [PMID 32807901]; MRTO4 (BioGRID) [PMID 32807901]; MT1M (BioGRID) [PMID 32545848]; MTA2 (BioGRID) [PMID 32807901]; MTCH1 (BioGRID) [PMID 32807901]; MTCH2 (BioGRID) [PMID 32807901]; MTDH (BioGRID) [PMID 32807901]; MTHFD1 (BioGRID) [PMID 32807901].
UFL1 interacts with MTHFD1L (BioGRID) [PMID 32807901]; MTHFD2 (BioGRID) [PMID 32807901]; MTMR14 (BioGRID) [PMID 32807901]; MTREX (BioGRID) [PMID 32807901]; MTX2 (BioGRID) [PMID 32807901]; MYBBP1A (BioGRID) [PMID 32807901]; MYH10 (BioGRID) [PMID 32807901]; MYH14 (BioGRID) [PMID 32807901]; MYH9 (BioGRID) [PMID 32807901]; MYL12B (BioGRID) [PMID 32807901]; MYL6 (BioGRID) [PMID 32807901]; MYL7 (BioGRID) [PMID 32807901]; MYO1B (BioGRID) [PMID 32807901]; MYO6 (BioGRID) [PMID 32807901]; NACA (BioGRID) [PMID 32807901]; NAMPT (BioGRID) [PMID 32807901]; NAP1L1 (BioGRID) [PMID 32807901]; NCBP1 (BioGRID) [PMID 32807901]; NCL (BioGRID) [PMID 32807901]; NCLN (BioGRID) [PMID 35271311]; NDFIP1 (BioGRID) [PMID 32807901]; NDUFA11 (BioGRID) [PMID 32807901]; NDUFA4 (BioGRID) [PMID 32807901]; NEMF (BioGRID) [PMID 32807901]; NIFK (BioGRID) [PMID 32807901].